KLF5
Homo sapiens, Enrichr library Transcription Factor PPIs

Set type: proteins that physically interact with the named protein or belong to its complex

Genes (35):
- CREBBP (CREB binding lysine acetyltransferase)
- ELAVL1 (ELAV like RNA binding protein 1)
- EP300 (EP300 lysine acetyltransferase)
- ESR1 (estrogen receptor 1)
- ESR2 (estrogen receptor 2)
- FBXW7 (F-box and WD repeat domain containing 7)
- GSK3B (glycogen synthase kinase 3 beta)
- GTF2B (general transcription factor IIB)
- GTF2E2 (general transcription factor IIE subunit 2)
- GTF2F1 (general transcription factor IIF subunit 1)
- GTF2F2 (general transcription factor IIF subunit 2)
- HDAC1 (histone deacetylase 1)
- HDAC2 (histone deacetylase 2)
- LYN (LYN proto-oncogene, Src family tyrosine kinase)
- MYC (MYC proto-oncogene, bHLH transcription factor)
- NFKB1 (nuclear factor kappa B subunit 1)
- POU5F1 (POU class 5 homeobox 1)
- PRKCA (protein kinase C alpha)
- PRKCD (protein kinase C delta)
- RARA (retinoic acid receptor alpha)
- RPS27A (ribosomal protein S27a)
- RRBP1 (ribosome binding protein 1)
- SALL4 (spalt like transcription factor 4)
- SET (SET nuclear proto-oncogene)
- SMAD2 (SMAD family member 2)
- SMAD3 (SMAD family member 3)
- SMAD4 (SMAD family member 4)
- SMURF2 (SMAD specific E3 ubiquitin protein ligase 2)
- TBP (TATA-box binding protein)
- TFCP2L1 (transcription factor CP2 like 1)
- TRIM25 (tripartite motif containing 25)
- UBC (ubiquitin C)
- WWP1 (WW domain containing E3 ubiquitin protein ligase 1)
- WWTR1 (WW domain containing transcription regulator 1)
- ZBTB17 (zinc finger and BTB domain containing 17)
